Organism: Homo sapiens
Source: Harmonizome dataset Pathway Commons Protein-Protein Interactions
Set type: interacting protein
Association: protein-protein associations from low-throughput or high-throughput protein-protein interaction data
Measurement: association by data aggregation

Genes (14):
- QTRT1 (queuine tRNA-ribosyltransferase catalytic subunit 1)
- KCNA4 (potassium voltage-gated channel subfamily A member 4)
- COMMD8 (COMM domain containing 8)
- ERG28 (ergosterol biosynthesis 28 homolog)
- ANXA9 (annexin A9)
- EIF3C (eukaryotic translation initiation factor 3 subunit C)
- KAT5 (lysine acetyltransferase 5)
- SLC35F6 (solute carrier family 35 member F6)
- LUC7L2 (LUC7 like 2, pre-mRNA splicing factor)
- UBR1 (ubiquitin protein ligase E3 component n-recognin 1)
- SUMO2 (small ubiquitin like modifier 2)
- C6orf62 (chromosome 6 open reading frame 62)
- DYNLL1 (dynein light chain LC8-type 1)
- PRKN (parkin RBR E3 ubiquitin protein ligase)

Set: NDUFA4L2
NADH dehydrogenase (ubiquinone) 1 alpha subcomplex, 4-like 2.  (NCBI Entrez Gene Database, 56901)
Link: http://www.ncbi.nlm.nih.gov/gene/56901
